# RPE1-ss119

Organism: Homo sapiens
Source: Enrichr library DepMap CRISPR GeneDependency CellLines 2023
Set type: genes whose CRISPR knockout reduces the fitness of a cancer cell line
Resource: https://depmap.org/

Genes (484):
TXNDC17, SLC2A1, WDR26, CTDNEP1, CLUH, EDRF1, FANCC, BLTP2, FANCM, TAF1D, TMA7, H2AC25, TSLIG2, MBTPS2, CEP120, LENG1, GOLGA8M, SLC25A1, TIPARP, ZEB2, ZNF98, DSTN, OR4C46, TIMM17A, FRAT1,
CARM1, USP38, H1-2, NISCH, ARHGAP1, CDIN1, ZNHIT1, APEX2, VEZT, ORC2, CEPT1, CCDC93, TMEM181, GLI4, PLIN4, PARP1, SEPTIN2, EAF1, PGM5, MED10, BRAT1, KRTAP9-6, CACYBP, ITGB5, POT1,
RPP25L, AQP7, TRMT61A, UBE2T, ITGB1, CITED2, ATXN10, ABRAXAS1, AK2, CTRB2, HMGXB3, ZFAND5, PHF23, DPY30, GCN1, CCDC12, NR2C2AP, POM121, NUP35, GATAD1, TRIM28, VPS54, BRCA2, GON4L, UNC50,
TUBG2, SREK1, PABIR1, SETDB2, KMT5B, FANCI, PIK3R4, NAF1, ABHD17A, ALG8, ARPC2, PRB2, C17orf58, TUBD1, FRAT2, NONO, SNAP29, C16orf86, DMBT1, MT2A, ZC3H3, RBFOX2, CIRSR, SLC25A28, TLN1,
SNTB2, AKIRIN1, CWC25, TUSC2, PPP6R2, NUTM2A, ASH2L, USP18, HS1BP3, TCERG1, LMNA, UBE2Z, BMF, SACS, KIF18B, CADM4, TNPO1, PDCL, PTK2, KRTAP4-3, ALG10B, BRAP, ZNF593, POLE3, DROSHA,
NKAPD1, DYNC1LI1, COG6, TIAL1, DOLPP1, IMMT, FANCA, MED19, SMIM3, PAK2, AP3B1, WASHC2C, PLEKHN1, DPH6, SEPSECS, C2orf69, AKTIP, HAPSTR1, MCMBP, CUL2, ENO1, KMT2A, ANAPC13, TUBE1, MOGS,
NCDN, TBC1D28, ERCC1, PSMG1, RHOA, SEPHS1, RBM12, DUXA, WDR73, PPM1D, PALB2, ALG12, ZWILCH, SEC62, METTL1, SLC25A5, DPH1, ZNF622, COG2, HNRNPA1L2, PUS3, DNAJC2, PSME1, PRKCSH, FLOT1,
ZNF285, ASNS, PPME1, LSM14A, PARN, ELOF1, ERCC4, TXNRD1, RAF1, DPH2, ANKRD49, MYG1, VAPA, KLF10, DNLZ, HNRNPA2B1, HUS1, SLC4A1AP, HRAS, RCE1, NRAS, CTC1, ADRM1, PIGH, KRTAP5-3,
PTTG1, POC1A, HIKESHI, STARD7, KDSR, FGFR1OP2, COG4, TEAD1, ATP5MC1, TKT, PRKAR2A, RRAGC, UBA6, SERINC4, RNASEH2A, CMC1, PRAMEF18, CXXC1, NASP, SETD2, EIF5AL1, COXFA4, MT1X, EIF4H, ZFX,
FANCF, PDPR, ARIH2, C1D, E2F3, ARMC5, CD2BP2, HSF1, ZMIZ1, MSL1, NAA35, ICE2, PPM1G, EDC4, DNAJA1, ESCO2, CAMLG, ALG9, DPM3, KRTAP10-1, COA7, DUSP12, C18ORF21, ADAT3, CSH2,
FBLIM1, VCL, ZW10, FEM1C, GDF11, BRI3, UNC45A, CCM2, ZNF511, NSRP1, PDCD5, INTS10, CS, KRTAP10-9, RBM34, RNASEH2C, PRCC, KRTAP10-11, INTS13, CDS2, ATP5MC2, SLX9, HSP90AA1, CCDC137, ELAVL1,
GAL3ST4, MZT2B, THAP5, KIAA2013, SPTSSA, TRIP13, RTRAF, KLF16, TAF13, CDK6, GUCA2A, KNTC1, FANCL, GPATCH1, BRIP1, FAM91A1, KRTAP5-1, SLIRP, CYS1, VPS16, INTS15, TAF4, FAM50A, ARPP19, RAB6A,
FAAP20, KHDRBS1, SHOC2, EXOC2, YME1L1, LENG8, DPM2, PUM1, ACAP2, GNL1, MXRA7, BARD1, RNF123, ATMIN, HSP90AB1, CENPF, TNNT2, FOSL1, TADA3, ZMYND8, PITRM1, BRCA1, PKN2, MED7, CENPQ,
NEMF, LIG1, XRCC4, SMG8, EIF4EBP2, RANBP3, RAD51B, MDM2, FAAP100, H2AC7, UBE2S, IPO5, CNOT7, KRAS, GPI, PTMS, UBAP2L, ITGAV, MRE11, NOSIP, WDR44, RAC3, COMMD5, IPO4, BAZ1B,
H2AC8, DMRTB1, HOXA3, PHF12, WDR89, LSM12, DAXX, JUN, BSN, HCFC1R1, CMIP, PRDX2, KDM8, EEFSEC, KRIT1, PQBP1, ARHGEF7, WDR48, CTNNB1, GMNN, ADH5, STT3A, PI4KB, SNRNP48, LLPH,
XRCC2, RAB35, DDX1, DDX31, OTUB1, VCPIP1, SYNCRIP, DICER1, FAM185A, KPNA4, ELOA, CNOT2, CNOT9, SNX17, ZNRD2, PBX2, CHTF8, PRADC1, VMA21, RIF1, CEND1, ANKRD11, SSX5, SINHCAF, VTI1B,
RDM1, BET1, YEATS2, EHMT2, PRRC2A, SETD5, PIAS1, STIP1, PRKRIP1, MBTD1, SLC25A37, NFYA, ARL14EP, POLR1G, DHX35, ATPAF1, SLMAP, PEF1, FANCD2, CHTF18, CYP4F11, RRAGA, C3orf38, ERCC6L, ATRX,
TEDC2, PFKP, DRAP1, TADA2A, ZNF236, DDX19A, ARF6, LRRC37A2, NCKAP1, RTTN, PRDM10, THAP12, KMT2B, RRP36, CRK, MDM4, POLE4, TEDC1, CENPP, NAA30, CDC25B, HSPA14, BAP1, WWTR1, MIPEP,
NACA2, RFWD3, GPC2, RNF7, SAFB, ACSL3, TOMM70, PNKP, NXT1, QRICH1, CYP4F2, FERMT2, OR1E2, TRMT6, RPL41, SLC30A9, MAPRE1, USP1, UBE2O, AIFM1, TEN1, NEK1, INTS14, TMSB10, HSD17B12,
HMCES, UBE2H, NSUN5, GOLGA6B, NME2, ACTR5, CYRIB, AASDHPPT, PLEKHM1
